# Autophagosome

Organism: Homo sapiens
Source: Harmonizome dataset COMPARTMENTS Curated Protein Localization Evidence Scores 2025
Set type: cellular component
Association: protein-cellular component associations by integrating evidence from manual literature curation
Measurement: association by literature curation

Genes (83):
- TP53INP2 (tumor protein p53 inducible nuclear protein 2)
- PIK3C3 (phosphatidylinositol 3-kinase catalytic subunit type 3)
- ATG14 (autophagy related 14)
- FTH1 (ferritin heavy chain 1)
- UBQLN1 (ubiquilin 1)
- UBQLN4 (ubiquilin 4)
- DAPK2 (death associated protein kinase 2)
- ULK1 (unc-51 like autophagy activating kinase 1)
- FYCO1 (FYVE and coiled-coil domain autophagy adaptor 1)
- RAB23 (RAB23, member RAS oncogene family)
- UVRAG (UV radiation resistance associated)
- TP53INP1 (tumor protein p53 inducible nuclear protein 1)
- TBC1D5 (TBC1 domain family member 5)
- RUFY4 (RUN and FYVE domain containing 4)
- MAPK15 (mitogen-activated protein kinase 15)
- TBC1D25 (TBC1 domain family member 25)
- GABARAP (GABA type A receptor-associated protein)
- JMY (junction mediating and regulatory protein, p53 cofactor)
- ZFYVE1 (zinc finger FYVE-type containing 1)
- WDR81 (WD repeat domain 81)
- RUBCNL (rubicon like autophagy enhancer)
- STING1 (stimulator of interferon response cGAMP interactor 1)
- ATG5 (autophagy related 5)
- PLEKHM1 (pleckstrin homology and RUN domain containing M1)
- FTL (ferritin light chain)
- GABARAPL2 (GABA type A receptor associated protein like 2)
- MAP1LC3B (microtubule associated protein 1 light chain 3 beta)
- NCOA4 (nuclear receptor coactivator 4)
- AUP1 (AUP1 lipid droplet regulating VLDL assembly factor)
- TECPR1 (tectonin beta-propeller repeat containing 1)
- SH3GLB1 (SH3 domain containing GRB2 like, endophilin B1)
- WIPI1 (WD repeat domain, phosphoinositide interacting 1)
- SLC6A4 (solute carrier family 6 member 4)
- STX17 (syntaxin 17)
- SQSTM1 (sequestosome 1)
- PEG3 (paternally expressed 3)
- TRIM32 (tripartite motif containing 32)
- RNF103-CHMP3 (RNF103-CHMP3 readthrough)
- OSBPL7 (oxysterol binding protein like 7)
- ATG4B (autophagy related 4B cysteine peptidase)
- VPS33A (VPS33A core subunit of CORVET and HOPS complexes)
- TEX264 (testis expressed 264, ER-phagy receptor)
- ATP13A2 (ATPase cation transporting 13A2)
- SNAP29 (synaptosome associated protein 29)
- ATG16L1 (autophagy related 16 like 1)
- CLN3 (CLN3 lysosomal/endosomal transmembrane protein, battenin)
- IRGM (immunity related GTPase M)
- ENTPD4 (ectonucleoside triphosphate diphosphohydrolase 4)
- CHMP1A (charged multivesicular body protein 1A)
- VTI1A (vesicle transport through interaction with t-SNAREs 1A)
- LRRK2 (leucine rich repeat kinase 2)
- CHMP6 (charged multivesicular body protein 6)
- CHMP4C (charged multivesicular body protein 4C)
- CHMP4B (charged multivesicular body protein 4B)
- CHMP5 (charged multivesicular body protein 5)
- CHMP7 (charged multivesicular body protein 7)
- VMP1 (vacuole membrane protein 1)
- CHMP1B (charged multivesicular body protein 1B)
- PRKD1 (protein kinase D1)
- CHMP2A (charged multivesicular body protein 2A)
- CALCOCO2 (calcium binding and coiled-coil domain 2)
- WDFY3 (WD repeat and FYVE domain containing 3)
- TBC1D14 (TBC1 domain family member 14)
- CHMP2B (charged multivesicular body protein 2B)
- GABARAPL1 (GABA type A receptor associated protein like 1)
- MAP1LC3B2 (microtubule associated protein 1 light chain 3 beta 2)
- LAMP2 (lysosome associated membrane protein 2)
- PIP4K2A (phosphatidylinositol-5-phosphate 4-kinase type 2 alpha)
- RAB3GAP2 (RAB3 GTPase activating non-catalytic protein subunit 2)
- PIP4K2C (phosphatidylinositol-5-phosphate 4-kinase type 2 gamma)
- PIP4K2B (phosphatidylinositol-5-phosphate 4-kinase type 2 beta)
- ATG9A (autophagy related 9A)
- ATG13 (autophagy related 13)
- TBC1D12 (TBC1 domain family member 12)
- ATG12 (autophagy related 12)
- BECN1 (beclin 1)
- ATG9B (autophagy related 9B)
- ULK2 (unc-51 like autophagy activating kinase 2)
- ULK3 (unc-51 like kinase 3)
- RAB24 (RAB24, member RAS oncogene family)
- MAP1LC3A (microtubule associated protein 1 light chain 3 alpha)
- MAP1LC3C (microtubule associated protein 1 light chain 3 gamma)
- WASHC1 (WASH complex subunit 1)

Link: http://amigo.geneontology.org/amigo/term/GO:0005776
